# guanyl-nucleotide exchange factor complex

Organism: Escherichia coli K-12
Source: Gene Ontology annotations
Aspect: cellular component
Evidence codes: IPI physical interaction

A protein complex that stimulates the exchange of guanyl nucleotides associated with a GTPase.

Genes annotated directly (3):
- tufB (translation elongation factor Tu 2): part of, IPI PMID:8596629
- tsf (protein chain elongation factor EF-Ts): part of, IPI PMID:20798060; IPI PMID:8596629
- tufA (translation elongation factor Tu 1): part of, IPI PMID:20798060

Identifier: GO:0032045
Parent terms: is a intracellular protein-containing complex
